Organism: Homo sapiens
Source: Probes & Drugs

Targets (4):
- CHRNA7 (cholinergic receptor nicotinic alpha 7 subunit): agonist; biochemical pActivity 7.48; cellular pActivity 8.78; drug target
- CHRNA4 (cholinergic receptor nicotinic alpha 4 subunit): biochemical pActivity 5.68; cellular pActivity 5.77
- KCNH2 (potassium voltage-gated channel subfamily H member 2): cellular pActivity 4.27
- CHRNB2 (cholinergic receptor nicotinic beta 2 subunit): biochemical pActivity 5.68; cellular pActivity 5.77

Compound: BRADANICLINE
